Organism: Homo sapiens
Source: Harmonizome dataset DisGeNET Gene-Phenotype Associations
Set type: phenotype
Association: gene-phenotype associations curated from genetic association studies
Measurement: genetic association by data aggregation from genome-wide association and other genetic association studies

Genes (39):
- MRGPRX3 (MAS related GPR family member X3)
- SLC2A4 (solute carrier family 2 member 4)
- TAS1R2 (taste 1 receptor member 2)
- TRPV1 (transient receptor potential cation channel subfamily V member 1)
- EHMT1 (euchromatic histone lysine methyltransferase 1)
- GPR151 (G protein-coupled receptor 151)
- MRGPRX1 (MAS related GPR family member X1)
- SATB2 (SATB homeobox 2)
- GPRC6A (G protein-coupled receptor class C group 6 member A)
- ADRA1A (adrenoceptor alpha 1A)
- EDNRA (endothelin receptor type A)
- CXCR6 (C-X-C motif chemokine receptor 6)
- OXER1 (oxoeicosanoid receptor 1)
- ACKR3 (atypical chemokine receptor 3)
- LGR6 (leucine rich repeat containing G protein-coupled receptor 6)
- LEP (leptin)
- GPR42 (G protein-coupled receptor 42)
- SLC2A2 (solute carrier family 2 member 2)
- SLC5A1 (solute carrier family 5 member 1)
- MRGPRX4 (MAS related GPR family member X4)
- ELK3 (ETS transcription factor ELK3)
- LPAR3 (lysophosphatidic acid receptor 3)
- TAS1R1 (taste 1 receptor member 1)
- GNAT3 (G protein subunit alpha transducin 3)
- BRS3 (bombesin receptor subtype 3)
- FZD4 (frizzled class receptor 4)
- ZGLP1 (zinc finger GATA like protein 1)
- ADRA2B (adrenoceptor alpha 2B)
- EBPL (EBP like)
- MLXIPL (MLX interacting protein like)
- GCG (glucagon)
- TAS1R3 (taste 1 receptor member 3)
- SLC60A2 (solute carrier family 60 member 2)
- PYY (peptide YY)
- GABBR2 (gamma-aminobutyric acid type B receptor subunit 2)
- LPAR2 (lysophosphatidic acid receptor 2)
- SSTR4 (somatostatin receptor 4)
- TRPM5 (transient receptor potential cation channel subfamily M member 5)
- GLP1R (glucagon like peptide 1 receptor)

Gene list: Taste Sweet
Link: https://www.disgenet.org/browser/0/1/0/C0858600
